Curated gene-disease associations, DisGeNET
Organism: Homo sapiens

Metachromatic leukodystrophy, juvenile type: ARSA, PSAP
Metaphyseal Anadysplasia 2: MMP9
Metaphyseal Chondrodysplasia with Retinitis Pigmentosa: CWC27
Metaphyseal Dysplasia with Maxillary Hypoplasia and Brachydactyly: RUNX2
Metaphyseal anadysplasia: MMP13, MMP9
Metaphyseal chondrodysplasia Schmid type: COL10A1
Metaphyseal chondrodysplasia Spahr type: MMP13
Metastatic Dermatofibrosarcoma Protuberans: PDGFB
Metatropic Dysplasia Type 1: TRPV4
Metatropic dwarfism: TRPV4
Methemoglobinemia, Type I: CYB5R3
Methemoglobinemia, Type Ii: CYB5R3
Methylcobalamin Deficiency, CblG Type: MTR
Methylenetetrahydrofolate reductase deficiency: MTHFR
Methylmalonate Semialdehyde Dehydrogenase Deficiency: ALDH6A1
Methylmalonic Aciduria and Homocystinuria, CblD Type: MMADHC
Methylmalonic Aciduria due to Methylmalonyl-CoA Mutase Deficiency: MMUT
Methylmalonic Aciduria, CblD Type, Variant 2: MMADHC
Methylmalonic Aciduria, mut(-) Type: MMUT
Methylmalonic Aciduria, mut(0) Type: MMUT
Methylmalonic acidemia with homocystinuria: MMACHC, PRDX1
Methylmalonic aciduria cblA type: MMAA
Methylmalonic aciduria cblB type: MMAB
Methylmalonic aciduria due to transcobalamin receptor defect: CD320
Methylmalonyl-CoA Epimerase Deficiency: MCEE
Mevalonic Aciduria: MVK, HMGCR
Michelin tire baby syndrome: MAPRE2, TUBB
Microcephalic Osteodysplastic Primordial Dwarfism with Tooth Abnormalities: PCNT
Microcephalic Osteodysplastic Primordial Dwarfism, Type II: PCNT
Microcephalic osteodysplastic primordial dwarfism types I and III: RNU4ATAC
Microcephalic primordial dwarfism Alazami type: LARP7
Microcephaly (-3 to -9 SD): IER3IP1
Microcephaly autosomal dominant: DPP6
Microcephaly in adulthood: POC1A
Microcephaly with Chorioretinopathy, Autosomal Dominant: KIF11
Microcephaly with Chorioretinopathy, Autosomal Recessive: TUBGCP4, PLK4, TUBGCP6
Microcephaly, Primary Autosomal Recessive, 2: WDR62
Microcephaly, Primary Autosomal Recessive, 3: CDK5RAP2
Microcephaly, Primary Autosomal Recessive, 5: ASPM
Microcephaly, Primary Autosomal Recessive, 6: CENPJ
